Disease: ovarian disease
Species: Homo sapiens
Database: Alliance of Genome Resources disease annotations
Description: A female reproductive system disease that is located in the ovary.
Identifier: DOID:1100
Synonyms: ovarian diseases
Parent terms: is a gonadal disease; is a Adnexal Diseases
Child terms with annotated genes: leukoencephalopathy with vanishing white matter (5); progressive leukoencephalopathy with ovarian failure (1); acromesomelic dysplasia 3 (1); ovarian dysfunction (50); ovarian cyst (46); ovarian hyperstimulation syndrome (9); Ovarian Neoplasms (231); Primary Ovarian Failure (99)
Further genes annotated only to more specific terms: 339
Evidence codes: IAGP association of genotype and phenotype; IDA direct assay; IEA electronic annotation; IEP expression pattern; IMP mutant phenotype

Associated genes (83):
- FHIT (fragile histidine triad diadenosine triphosphatase): implicated, IAGP PMID:9569038
- RELA (RELA proto-oncogene, NF-kB subunit): marker, IEP PMID:18314621
- FGFR2 (fibroblast growth factor receptor 2): marker, IEP PMID:11593393
- CD46 (CD46 molecule): implicated, IMP PMID:12183422 | marker, IEP PMID:15726105; IEP PMID:17214367
- TOP2A (DNA topoisomerase II alpha): marker, IEP PMID:19270648
- BRIP1 (BRCA1 interacting DNA helicase 1): implicated, IAGP PMID:17342202
- KIT (KIT proto-oncogene, receptor tyrosine kinase): marker, IEP PMID:15033665
- ERCC2 (ERCC excision repair 2, TFIIH core complex helicase subunit): implicated, IAGP PMID:25881102
- INHA (inhibin subunit alpha): marker, IEP PMID:10435065
- GSK3B (glycogen synthase kinase 3 beta): marker, IEP PMID:22455883
- HDAC2 (histone deacetylase 2): marker, IEP PMID:17387270; IEP PMID:18714364
- CDKN1B (cyclin dependent kinase inhibitor 1B): marker, IEP PMID:15701850
- BCL2L1 (BCL2 like 1): implicated, IMP PMID:17675586
- MGP (matrix Gla protein): marker, IEP PMID:11358798
- CTNNA1 (catenin alpha 1): marker, IEP PMID:9522220
- SPP1 (secreted phosphoprotein 1): implicated, IDA PMID:16428483
- TP63 (tumor protein p63): implicated, IAGP PMID:17998283
- TERC (telomerase RNA component): marker, IEP PMID:14532990
- SMAD6 (SMAD family member 6): implicated, IAGP PMID:11078792
- IGFBP3 (insulin like growth factor binding protein 3): marker, IEP PMID:17332286 | implicated, IDA PMID:16445635
- CDK4 (cyclin dependent kinase 4): marker, IEP PMID:17692085
- CDKN2A (cyclin dependent kinase inhibitor 2A): implicated, IDA PMID:16773633 | marker, IEP PMID:17493241; IEP PMID:17242700
- ERBB4 (erb-b2 receptor tyrosine kinase 4): marker, IEP PMID:18575766
- KDR (kinase insert domain receptor): marker, IEP PMID:16835828
- SRSF1 (serine and arginine rich splicing factor 1): marker, IEP PMID:23748175
- F3 (coagulation factor III, tissue factor): marker via orthology, IEA based on F3 (Rno)
- EGFR (epidermal growth factor receptor): marker, IEP PMID:18575766; IEP PMID:19058255
- PTGS2 (prostaglandin-endoperoxide synthase 2): marker, IEP PMID:18171606; IEP PMID:14766256
- CDKN2B (cyclin dependent kinase inhibitor 2B): implicated, IDA PMID:16000597
- MSH2 (mutS homolog 2): marker, IEP PMID:17983514
- IL6 (interleukin 6): marker via orthology, IEA based on Il6 (Rno)
- AMH (anti-Mullerian hormone): marker, IEP PMID:19424576
- ST14 (ST14 transmembrane serine protease matriptase): marker, IEP PMID:16439987
- FSHR (follicle stimulating hormone receptor): implicated, IAGP PMID:9100567
- CHEK2 (checkpoint kinase 2): implicated, IAGP PMID:16828850; IAGP PMID:17145815
- BRCA2 (BRCA2 DNA repair associated): implicated via orthology, IEA based on Brca2 (Rno)
- AQP5 (aquaporin 5): marker via orthology, IEA based on Aqp5 (Rno)
- HDAC1 (histone deacetylase 1): marker, IEP PMID:18714364; IEP PMID:17387270
- HLA-DRB1 (major histocompatibility complex, class II, DR beta 1): implicated, IAGP PMID:18561316
- SULT1A1 (sulfotransferase family 1A member 1): implicated, IAGP PMID:18497059
- FGF8 (fibroblast growth factor 8): marker, IEP PMID:11072239
- FANCF (FA complementation group F): implicated, IDA PMID:18414472; IDA PMID:16418574
- RB1 (RB transcriptional corepressor 1): marker, IEP PMID:17242700 | implicated, IAGP PMID:17047088
- TERT (telomerase reverse transcriptase): marker, IEP PMID:10652422; IEP PMID:17273731
- XIAP (X-linked inhibitor of apoptosis): implicated, IMP PMID:19758744
- TNF (tumor necrosis factor): marker via orthology, IEA based on Tnf (Rno)
- MMP2 (matrix metallopeptidase 2): implicated, IAGP PMID:18424416
- BCL2 (BCL2 apoptosis regulator): marker, IEP PMID:18006758
- STAT3 (signal transducer and activator of transcription 3): marker, IEP PMID:15771796
- PATL2 (PAT1 homolog 2): implicated via orthology, IEA based on Patl2 (Mmu)
- MAP2K2 (mitogen-activated protein kinase kinase 2): implicated, IAGP PMID:18060073
- BIRC5 (baculoviral IAP repeat containing 5): marker, IEP PMID:18171606; IEP PMID:18567002
- TIMP3 (TIMP metallopeptidase inhibitor 3): marker, IEP PMID:17009974
- CDH1 (cadherin 1): implicated, IAGP PMID:18035404 | marker, IEP PMID:15785075
- ERBB2 (erb-b2 receptor tyrosine kinase 2): marker, IEP PMID:17987122; IEP PMID:18575766
- CD44 (CD44 molecule (IN blood group)): marker, IEP PMID:18091389
- MAP2K1 (mitogen-activated protein kinase kinase 1): marker via orthology, IEA based on Map2k1 (Rno) | implicated, IAGP PMID:18060073
- PDE4D (phosphodiesterase 4D): marker via orthology, IEA based on Pde4d (Rno)
- CADM1 (cell adhesion molecule 1): implicated, IDA PMID:16532039
- CDKN1A (cyclin dependent kinase inhibitor 1A): marker, IEP PMID:9006333
- AMHR2 (anti-Mullerian hormone receptor type 2): marker, IEP PMID:19424576
- CDK2 (cyclin dependent kinase 2): marker, IEP PMID:11585414 | implicated, IAGP PMID:9426687
- PDGFRA (platelet derived growth factor receptor alpha): marker, IEP PMID:15791568; IEP PMID:8402626
- FLT1 (fms related receptor tyrosine kinase 1): implicated, IMP PMID:11448924 | marker, IEP PMID:15350351
- PAK1 (p21 (RAC1) activated kinase 1): implicated, IAGP PMID:16753589
- PDGFRB (platelet derived growth factor receptor beta): marker, IEP PMID:15791568
- KRAS (KRas proto-oncogene, GTPase): implicated, IAGP PMID:19430562
- POU5F1 (POU class 5 homeobox 1): marker, IEP PMID:17413979
- BRAF (B-Raf proto-oncogene, serine/threonine kinase): implicated, IAGP PMID:18060073; IAGP PMID:19955937
- ATP7B (ATPase copper transporting beta): marker, IEP PMID:12216079
- VEGFA (vascular endothelial growth factor A): implicated, IAGP PMID:19509553
- SMAD7 (SMAD family member 7): implicated, IAGP PMID:11078792
- CCND2 (cyclin D2): implicated, IDA PMID:17270028
- LHCGR (luteinizing hormone/choriogonadotropin receptor): marker, IEP PMID:11994539
- SKP2 (S-phase kinase associated protein 2): marker, IEP PMID:16525656
- LNPEP (leucyl and cystinyl aminopeptidase): marker, IEP PMID:7446622; IEP PMID:15907336
- CCNE1 (cyclin E1): implicated, IDA PMID:17647260 | marker, IEP PMID:16116079
- MCPH1 (microcephalin 1): marker, IEP PMID:16872911; IEP PMID:24830737
- ERBB3 (erb-b2 receptor tyrosine kinase 3): marker, IEP PMID:16896008; IEP PMID:18575766
- CTNNB1 (catenin beta 1): marker, IEP PMID:15381903
- DNMT1 (DNA methyltransferase 1): implicated, IAGP PMID:23666104
- HRAS (HRas proto-oncogene, GTPase): marker, IEP PMID:9641239
- TP73 (tumor protein p73): marker, IEP PMID:12928725; IEP PMID:11051237 | implicated, IAGP PMID:10760569

Shown not to apply (1):
- PHB1 (prohibitin 1): not implicated, IAGP PMID:12821355
